Compound: CL-5740
Species: Homo sapiens
Database: Probes & Drugs

Targets (4):
- ADORA2A (adenosine A2a receptor): biochemical pActivity 4.6
- ADORA1 (adenosine A1 receptor): biochemical pActivity 5.22
- ADORA2B (adenosine A2b receptor): biochemical pActivity 4.34; cellular pActivity 5.25
- RXFP1 (relaxin family peptide receptor 1): biochemical pActivity 4.75
